adult intracardial valve cell
Drosophila melanogaster, Alliance of Genome Resources curated wild-type expression

Intracardial valve cell of the adult dorsal vessel. There are 6 of these cells per dorsal vessel, forming 3 valves separating the 4 chambers of the adult heart (Lehmacher et al., 2012; Rotstein and Paululat, 2016).

Identifier: FBbt:00058286
Parent terms: is a adult cardial cell; is a intracardial valve cell; part of adult intracardial valve

Genes expressed here (1):
- tup (tailup): (adult stage, in situ reporter) PMID:36546531; (adult stage, immunohistochemistry) PMID:36546531
